Gene set: hat
Species: Homo sapiens
Database: Harmonizome dataset GeneRIF Biological Term Annotations
Set type: biological term
Association: gene-biological term associations from literature-supported statements describing functions of genes
Measurement: association by literature curation

Genes (57):
- ADAM17 (ADAM metallopeptidase domain 17)
- AREG (amphiregulin)
- ATXN7L3 (ataxin 7 like 3)
- C3 (complement C3)
- CDK11A (cyclin dependent kinase 11A)
- CDKN1A (cyclin dependent kinase inhibitor 1A)
- CHRNE (cholinergic receptor nicotinic epsilon subunit)
- CLOCK (clock circadian regulator)
- CREBBP (CREB binding lysine acetyltransferase)
- CTBP1 (C-terminal binding protein 1)
- CTSL (cathepsin L)
- DEK (DEK proto-oncogene)
- DNTTIP2 (deoxynucleotidyltransferase terminal interacting protein 2)
- ELP3 (elongator acetyltransferase complex subunit 3)
- ENY2 (ENY2 transcription and export complex 2 subunit)
- EP300 (EP300 lysine acetyltransferase)
- F2RL1 (F2R like trypsin receptor 1)
- FUS (FUS DNA/RNA binding protein)
- GABPA (GA binding protein transcription factor subunit alpha)
- GFAP (glial fibrillary acidic protein)
- HAT1 (histone acetyltransferase 1)
- HDAC4 (histone deacetylase 4)
- HLA-G (major histocompatibility complex, class I, G)
- HNRNPU (heterogeneous nuclear ribonucleoprotein U)
- HPSE (heparanase)
- IL5 (interleukin 5)
- JADE1 (jade family PHD finger 1)
- KAT2A (lysine acetyltransferase 2A)
- KAT2B (lysine acetyltransferase 2B)
- KAT5 (lysine acetyltransferase 5)
- KAT8 (lysine acetyltransferase 8)
- MCM7 (minichromosome maintenance complex component 7)
- MRGBP (MRG domain binding protein)
- MSL1 (MSL complex subunit 1)
- MST1 (macrophage stimulating 1)
- MYO1C (myosin IC)
- NAT10 (N-acetyltransferase 10)
- NUPR1 (nuclear protein 1, transcriptional regulator)
- PDCD5 (programmed cell death 5)
- PLAGL1 (PLAG1 like zinc finger 1)
- PRSS1 (serine protease 1)
- PRSS2 (serine protease 2)
- SDC1 (syndecan 1)
- SPINT1 (serine peptidase inhibitor, Kunitz type 1)
- SRCAP (Snf2 related CREBBP activator protein)
- ST14 (ST14 transmembrane serine protease matriptase)
- SUN1 (Sad1 and UNC84 domain containing 1)
- TADA3 (transcriptional adaptor 3)
- TCF3 (transcription factor 3)
- TLR1 (toll like receptor 1)
- TMPRSS11D (transmembrane serine protease 11D)
- TMPRSS2 (transmembrane serine protease 2)
- TP53 (tumor protein p53)
- TP53BP1 (tumor protein p53 binding protein 1)
- TRRAP (transformation/transcription domain associated protein)
- USP22 (ubiquitin specific peptidase 22)
- VPS72 (vacuolar protein sorting 72 homolog)
